NSC-720622
Homo sapiens, DGIdb

Targets (7):
- ATXN2 (ataxin 2): DTC
- CBX1 (chromobox 1): DTC
- FEN1 (flap structure-specific endonuclease 1): DTC
- KDM4A (lysine demethylase 4A): DTC
- NFE2L2 (NFE2 like bZIP transcription factor 2): DTC
- PLK1 (polo like kinase 1): DTC
- WRN (WRN RecQ like helicase): DTC
